Organism: Homo sapiens
Source: miEAA, NPInter mature

microRNAs (74):
- hsa-miR-10a-3p
- hsa-miR-1264
- hsa-miR-130a-3p
- hsa-miR-130b-3p
- hsa-miR-134-5p
- hsa-miR-139-3p
- hsa-miR-17-3p
- hsa-miR-187-3p
- hsa-miR-19a-3p
- hsa-miR-19b-1-5p
- hsa-miR-205-3p
- hsa-miR-20a-3p
- hsa-miR-22-3p
- hsa-miR-221-3p
- hsa-miR-222-3p
- hsa-miR-223-3p
- hsa-miR-23a-3p
- hsa-miR-23b-3p
- hsa-miR-23c
- hsa-miR-301a-3p
- hsa-miR-301b-3p
- hsa-miR-302a-3p
- hsa-miR-3074-3p
- hsa-miR-30b-3p
- hsa-miR-3118
- hsa-miR-3149
- hsa-miR-3161
- hsa-miR-3202
- hsa-miR-320a-3p
- hsa-miR-320b
- hsa-miR-320c
- hsa-miR-320d
- hsa-miR-330-3p
- hsa-miR-3666
- hsa-miR-379-3p
- hsa-miR-410-3p
- hsa-miR-411-3p
- hsa-miR-4295
- hsa-miR-4314
- hsa-miR-454-3p
- hsa-miR-485-3p
- hsa-miR-494-3p
- hsa-miR-501-3p
- hsa-miR-518a-3p
- hsa-miR-519c-3p
- hsa-miR-527
- hsa-miR-548a-5p
- hsa-miR-548b-3p
- hsa-miR-548c-3p
- hsa-miR-548d-3p
- hsa-miR-548h-5p
- hsa-miR-548i
- hsa-miR-548j-5p
- hsa-miR-548k
- hsa-miR-548l
- hsa-miR-548n
- hsa-miR-548t-5p
- hsa-miR-548v
- hsa-miR-548w
- hsa-miR-548x-3p
- hsa-miR-559
- hsa-miR-586
- hsa-miR-615-3p
- hsa-miR-643
- hsa-miR-655-3p
- hsa-miR-664a-3p
- hsa-miR-665
- hsa-miR-6884-5p
- hsa-miR-711
- hsa-miR-802
- hsa-miR-875-3p
- hsa-miR-888-3p
- hsa-miR-9-3p
- hsa-miR-93-3p

microRNA set: SERINC3
